# nucleoside catabolic process

Organism: Aspergillus nidulans FGSC A4
Source: Gene Ontology annotations
Aspect: biological process
Evidence codes: IBA biological aspect of ancestor

The chemical reactions and pathways resulting in the breakdown of any one of a family of organic molecules consisting of a purine or pyrimidine base covalently bonded to a sugar ribose (a ribonucleoside) or deoxyribose (a deoxyribonucleoside).

Genes annotated directly (1):
- ANIA_01498 (putative bis(5'-nucleosyl)-tetraphosphatase): involved in, IBA

Further genes annotated to more specific terms (7):
ANIA_00662 ANIA_01115 ANIA_02494 ANIA_04591 ANIA_04772 ANIA_06490 ANIA_11146

Identifier: GO:0009164
Synonyms: nucleoside breakdown; nucleoside catabolism; nucleoside degradation
Parent terms: is a nucleoside metabolic process; is a nucleobase-containing small molecule catabolic process; is a glycosyl compound catabolic process
Child terms with annotated genes: purine nucleoside catabolic process (5); ribonucleoside catabolic process (5); 2'-deoxyribonucleoside catabolic process (3); pyrimidine nucleoside catabolic process (2)
